ABprppappa
Caenorhabditis elegans, WormBase anatomy annotations

embryonic cell

Identifier: WBbt:0006617
Parent terms: is a embryonic cell

Genes expressed here (6):
- myrf-2 (Myelin regulatory factor homolog 2, N-terminal): WBPaper00040986
- egl-18 (Putative transcription factor egl-18): WBPaper00004833
- hcp-3 (Histone H3-like centromeric protein hcp-3): uncertain, WBPaper00005281
- R144.3 (C2H2-type domain-containing protein): WBPaper00040986
- ten-1 (EGF-like domain-containing protein;Teneurin-1;Tox-GHH domain-containing protein): WBPaper00025239
- elt-6 (Transcription factor elt-6): WBPaper00004833
